Organism: Homo sapiens
Source: Harmonizome dataset PANTHER Pathways
Set type: pathway
Association: protein-pathway associations from curated pathways
Measurement: association by literature curation

Genes (55):
ADAM10, ADAM17, ADAM9, APBA1, APBA2, APBA3, APH1B, APP, BACE1, CACNA1C, CACNA1D, CACNA1F, CACNA1S, CACNB1, CACNB2, CHRM1, CHRM2, CHRM3, CHRM4, CHRM5, FURIN, KAT5, KLC1, KLC2, KLC3,
KLC4, MAPK1, MAPK10, MAPK11, MAPK12, MAPK13, MAPK14, MAPK15, MAPK3, MAPK4, MAPK6, MAPK7, MAPK8, MAPK9, NCSTN, PKN1, PKN2, PKN3, PRKCA, PRKCB, PRKCD, PRKCE, PRKCG, PRKCH, PRKCI,
PRKCQ, PRKCZ, PSEN1, PSEN2, PSENEN

Gene list: Alzheimer disease-amyloid secretase pathway
Link: http://www.pantherdb.org/pathway/pathDetail.do?clsAccession=P00003
